Pediculus humanus Nicotinic acetylcholine receptor (Pedhc nAChR)
Therapeutic Target Database, successful target

Gene: Pedhc nAChR
Synonyms: Acetylcholine receptor protein alpha 1, 2, 3, 4invertebrate, putative; Acetylcholine receptor protein alpha 1, 2, 3, 4 invertebrate, putative
Function: Mediates the fast actions ofacetylcholine (ACh) in the nervous system and at neuromuscular junctions.

Drugs by highest clinical status
Approved: Spinosad (modulator)
